Set: 184A1N4 (part 1 of 2)
Species: Homo sapiens
Database: Harmonizome dataset Heiser et al., PNAS, 2011 Cell Line Gene Expression Profiles
Description: The 184A1N4 and 184B5 cell lines are nontumorigenic cell lines derived from primary cultures of HMECs that were immortalized with benzo(a)pyrene. (BRENDA Tissue and Enzyme Source Ontology, BTO_0002179)
Set type: cell line
Association: gene-cell line associations by differential expression of gene across cell lines
Measurement: gene expression by microarray

High expression (2454):
SULT1E1, APOC1, PRKG2, CD86, CGB3, KCNH5, PADI4, MMP19, GALNT5, STK32A, SLC37A2, MMP28, ASPA, FABP4, SLC16A12, CCN6, SNCA, ALOX5, DNAI3, MGAM, RASSF6, LIPA, CGB1, CGB7, LHB,
FOXB1, FKBP1B, CCBE1, FHOD3, ACR, UCN2, PIK3C2G, CHCHD7, TNNI2, GPR68, SPINK9, ACOT11, KLHL3, RPS27L, PAK5, CRYBG2, HS3ST2, MRGPRE, ADAMTS7, TCEAL2, ISL1, FOXL1, ALS2CL, KCNJ15, ANXA4,
HSPG2, DUOX1, COL4A5, COL16A1, ANKRD50, CORO6, CDH13, COL7A1, SPTBN1, JAKMIP2, TRIOBP, KIR3DL1, CEP126, PLCH2, PCYT1B, OR10G4, ARHGAP23, SPINT3, CCDC85A, DDB2, DBX1, PIR, SPATA18, HNRNPC, EFNB1,
KLHL29, HERC3, GCNT4, TENT5B, ARL4D, ZBTB16, LILRA2, B4GALT4, TCEAL4, PRAP1, ALDH3B1, CRYGD, PTK2B, OR5K3, PRKCQ, CNGA3, IGLV3-21, GSG1, DNAJB2, PLAC8, AQP7, DYNC2H1, PAQR7, PHLDB1, D2HGDH,
PAK3, CCDC136, RPS6KA1, CPNE7, DHRS9, SEMA6D, DEPDC7, SPACA5B, RNF19B, SDC3, RHOBTB2, COL17A1, SLC9A1, SNX5, CERKL, SIGLEC5, PSAPL1, MYPN, LCE2D, DPPA5, ARSK, XPC, KRT42P, LCE1E, OMD,
SIRPB2, NCF1, HES2, DIXDC1, PRAMEF15, PRAMEF14, ZNF133, CDH4, PLCD1, SCRT1, TIPARP, IL9R, PLAG1, SLC16A7, LEPR, S100A11, OR5B3, GLRA4, FGR, CUEDC2, TRBV5-6, PRB3, WDR82P1, PORCN, PRKX,
OR2T35, ZBTB47, EXOC6B, HADHB, KRTAP9-3, PGRMC2, AHDC1, CHGB, HIGD1A, FBXL2, FLRT3, KRTAP12-4, TKT, BRI3, HOXA2, MYH4, SHANK3, POM121L2, PLSCR3, CAVIN3, ADAMTSL4, OR10H1, TSHZ2, PI4K2A, FBLN1,
MCC, OR2M1P, IGLV3-9, SSH2, CR1L, METTL8, LILRA3, ATP2C1, CNGA4, OR2B2, NKX2-8, OTOS, PDZD7, SLC29A3, VSTM2L, SYPL1, SLC35D1, KIRREL3, OR2L1P, XAGE3, DRD5P1, RETSAT, SDC4, ZNF337, PARD6G,
TPT1, GIMAP1, CD1B, MRTFA, BMP2KL, TLL1, RFX2, MRGPRG, PNLIPRP3, LYZL2, TRIM50, COBLL1, LCE2A, RBMY1J, PRCD, KIF5A, PLAAT2, NLGN4Y, LIPM, ART1, GABRE, NOTCH1, OR51J1, NACAD, S100A10,
MAPKAPK3, RGS12, UNC5B, SYTL1, TCP11L1, TNFRSF10B, UCN, FYB1, MST1, ITGB4, HMCN2, EVC, TSPAN11, LPIN3, KCNQ3, SORCS2, DNAH12, OTUD1, ADGRA3, ARHGAP22, ANKDD1A, PTGER2, DEFB119, TTC7A, IL20RB,
FILIP1L, KRTAP3-3, AQP7P2, ALOXE3, STAT4, TGM5, PRMT8, SEMA3D, HSD3B1, POMC, ADGRL3, FOLR3, SLC2A5, GANC, CREG2, OR5H1, KCTD16, TCF23, KCTD4, MAOA, CCDC51, AHNAK, SYT14, TMPRSS11E, DUX4,
ADAMTSL2, AFAP1L2, CLASP1, H2BC18, SCGB3A1, CNKSR1, PRSS1, LYSMD4, DUOX2, SIRPG, PROS1, TSHZ3, SPRN, TCF24, ADAM23, OR2G6, AMMECR1, ZC3H12D, PDLIM1, FAM110C, SPANXN4, REG3G, SEL1L2, P2RY1, GPC1,
PRSS2, OR5F1, TCEAL3, KAT14, ARPC2, AP1S3, RAB8B, HADHA, CELP, ONECUT3, ARSI, TBC1D10C, UPK3B, PDE4DIP, PDPN, GAS2L2, ZC3H12B, DEFB121, NLRP1, TXNDC17, PPY, PRSS3, MAPKBP1, COQ8B, IQSEC3,
LSP1, TRIM66, FDFT1, NKX6-3, UNC5D, OR2T10, CD8B, TEX28, AQP12A, CEACAM3, CGGBP1, CES2, PGA5, FOSL2, ARHGEF3, DHRS4, PLEKHA2, ATXN3L, EXOSC7, PLEKHM1, TANC1, ANXA2P1, CFAP65, GNAI1, CGB2,
SYT8, CTSZ, VSIG8, SLC31A2, RPS4Y1, PEX11G, TCEAL6, DAB2IP, IRF5, DEFB114, IGFBP6, TCEAL1, TBC1D19, LHX5, DKK3, OR2V2, PJVK, FAT4, CYP4A11, CTAGE6, PROCR, NPC2, TMEM89, FAM87B, CKMT1B,
LCN12, ROS1, SPAG8, CD177, ZNF487, PTPRM, TM7SF3, CNOT6L, PLA2G10, FBLIM1, ASB10, DPYSL2, RPS4Y2, ACSM2A, DTD1, OR51H1, ATP5IF1, TASP1, SNAI3, C1QL3, PRM2, DGKA, FAP, BMP2, POLR2L,
GBX1, PLVAP, RABL2A, ANKRD31, KCTD11, TTC24, OR12D2, WDFY1, SEC14L2, NOBOX, TUBA4B, RIN1, KRT17, CD40, RABL2B, OTOG, IFNA10, GNAT1, PCSK5, DEFB123, PNPLA3, ETS2, FRMD4B, TSPY1, FFAR3,
SHC1, STN1, SLC22A15, IGLV3-12, BBS7, DPP9, PLEKHG5, KRT37, PTPN4, NETO1, MICALL1, FRMD5, IL27, PITPNM3, OR10A3, SIGLEC7, SLC35D3, SPOCK1, TREML4, IGKV1-5, FSD2, AMBN, TMBIM1, PDXK, SLC2A9,
RPL36A, HMGCL, RPL29, CDKN1C, OR5D18, GPR87, BTBD2, EPHB2, PRDX6, NT5C1B, OR7D2, FGF7P2, TMEM82, MCHR2, LILRB1, TPSAB1, STAT6, TTBK1, TSPY2, SERINC2, LCE4A, SLC4A3, THSD1, PRAMEF19, ADH5,
ATP10D, S100A2, NOP53, DMRTB1, HMX3, KCNT1, CSNK1G1, NANOG, DOK4, EHD2, TMEM190, FLNB, R3HCC1, IGLV11-55, TRIM35, PGF, HES3, ZDHHC3, ETV2, MATN3, CDA, SPECC1, SH3BGRL3, PRDM12, SLC45A1,
EVC2, MAEA, FADS1, FOXB2, IGLV5-48, CYP11B1, TCEAL9, PAX8, TIMP3, KCNA5, SH3TC1, GSDME, KRTAP10-11, PRDX5, APH1B, XKR7, NKX2-6, GH2, HYAL3, COL4A4, RPL10, SPANXN1, MRC1, CFAP74, PCDH7,
MKNK1, RNF151, FGD4, UBE2E3, RAB38, IGKV4-1, IGLL1, KIR3DL2, TBC1D2, AKNA, SRC, PFKP, LCN9, ADAMTS13, IKZF2, LCE2B, CLDN22, GADD45A, DEFB105A, PGAM4, TCP10L3, PLB1, GDF5-AS1, TBC1D3P2, ELAVL2,
PHACTR3, KRTAP1-3, SPN, UNCX, LILRA6, LDLRAD2, FOXI2, ARRDC5, SLAMF7, SYT9, THY1, PPP2R2B, CSF3, PRSS21, OR5M8, SELENON, GRIN1, MEG3, DSG3, KLF10, FBN2, FER, OPN1MW, CEP250, USP40,
IGHG3, FOXD4L3, PGA3, CR1, FKBP1C, CALML6, IL31RA, ROR1, CTDSPL, TMEM53, TNFRSF13B, GEMIN8, OR1J2, TES, MAB21L1, PSTPIP2, STYXL2, PPP1R14C, PAEP, CPN2, OR6B2, NEFL, PDLIM2, SLC35F4, RDH16,
DRD2, OR2J1, DHRS4L2, TTC4, DLK2, FER1L5, BAX, NKX2-4, WDR41, LILRA4, C1QTNF12, ARID3C, SPTLC3, BDH2, FBN1, RHOD, KRT7, SEPTIN10, MAPRE3, LCN1, ABLIM3, KRTAP10-2, RBM20, TMEM98, AK3,
PLXNA1, PRB1, BMP4, H1-0, PTGDS, OR52I1, SLC26A2, GSTM5, XKR4, OR5K4, WASF2, AMPD3, RAP1GDS1, GABRA3, TUT4, OR2A14, HSF5, HMHB1, DUSP14, OR2M7, PLPP4, SLC25A30, TRUB1, LYL1, GSR,
LYST, ZBED2, FCN1, LRTM2, NCF1C, VTI1A, SERPINB7, ITGB7, MT4, ARGFX, PRRG3, FOXH1, IGLV2-8, TDRD6, IGHA2, SLC25A41, GNB5, MYH7B, AADACL3, TMEM117, KRTAP4-2, KIR3DX1, LELP1, PILRA, KRTAP3-1,
OR4K2, AMIGO2, FBXW7, SYT2, CD300C, SIGLEC14, MEGF6, OR6C75, ENDOD1, CFHR2, LIMA1, ASB11, GRIP2, DNMBP, LCN10, PCSK7, ANXA2, TSPAN10, OR2S2, CROCC, PDLIM4, KRT5, ANKRD24, ELOVL6, IGHG1,
KIAA1614, RNASE10, LAMA4, EPGN, P2RY8, RPS2, CEACAM4, SVOP, GABRQ, TP53I3, REXO2, RIC3, NRG2, OR2T6, TMPRSS7, TUBA4A, MAPK6, C1QL4, LMX1A, RLN3, NAPSB, ZMYM6, BBS12, ITGAD, GRIN3B,
OR2T2, PPARG, SAMD3, KRT6C, GSTM1, KLF7, HOXA5, IGSF9B, LILRB2, TNS4, MYO1E, TSLP, ASPHD2, KRT6A, SERPINE1, NT5DC4, OPN4, OR5H15, LIPG, ZNF500, CLDN6, DEFB118, NBPF7P, GLT8D1, IGHV1-69,
SLC12A4, PRKY, WDR54, BPY2, RPL27A, GOT2, FBXL16, GLOD5, FCGR2B, OR52B2, SCNN1G, TTC32, SULT6B1, EIF4B, ASMT, EVX2, NPHS1, S100A3, TSPO, TAS1R1, OR2T11, KCTD17, RHOXF2, GJA8, FREM3,
VENTXP7, MUC3A, IGHG2, GLUD1, LRCH2, WIPF3, RPL37A, KLHL14, CABP2, DNER, TMEM154, SCN4B, IL15, CMTM3, ELAC1, LMTK3, DNM3, AQP12B, MITF, FEZ1, SRI, GPX1, ALDH3A1, BLOC1S2, CNPY1,
SOAT2, KY, KCNA1, EDA2R, PPP2CB, EMB, FXYD3, GNAQ, CCDC90B, BTNL8, PYGB, TRIM7, TMC7, SSTR5, SDK2, DAPL1, ATRN, SLC2A6, SH3GL2, OR4F4, IL22RA1, NEXN, KNCN, OR5H2, COMMD8,
MCF2, SLC25A6, DUSP29, KRTAP4-3, NHLH2, SHOX, LCE5A, CAVIN2, PPL, SLC18A1, LCE1C, SCGB1C1, SH3GLB1, DNAAF4, UNC45A, WBP1, NEU4, NDFIP2, CALHM6, XKR5, UNC13A, LCE1A, DIS3L2, ZSCAN20, CARS2,
CASP1, HMGCR, IL18, ADAD1, TTLL10, PTHLH, SPANXN2, EBP, IFITM5, IGHG4, YARS2, MLC1, BSX, LMTK1, HRNR, CATSPER4, PRAMEF7, ELOB, TAS1R2, GAB4, DLST, TAAR2, RASGRP2, NRG4, HBG2,
COXFA4L2, PRAMEF8, SULF2, TNFRSF13C, ZXDB, SLC7A5, ARL14, FAM90A25P, IGLV10-54, RPL15, PRAMEF17, HES5, SPINK1, LBX1, RBMY1D, HERC4, RPL13A, IGLV2-18, LRRC4B, SACK1F, SCNN1B, SEMA5A, AANAT, SPEG, PTPN13,
GPR148, OXCT2, COL4A6, FANK1, TRIM61, RPS3A, EID2, LANCL3, LIPN, MARCHF1, TNNT3, OR2T1, SH2D5, HOXA7, COX6B2, KRT15, MAGEB5, FAT2, ANXA5, QDPR, MEIS3, GLUD2, VGLL3, A2ML1, CARD11,
PDE1C, HTR5A, ANKK1, OR2T3, STK33, OLFML2A, KIR2DL1, CFC1, RPL5, BTF3, SLC38A2, NDRG4, SCNN1D, SLC22A20P, SLITRK2, CAV1, AGRP, SLC46A1, SERPINF2, DUSP28, KCTD9, TMEM52, POSTN, RPS4X, PLEKHG3,
JAG2, KRTAP10-3, DSTN, OR4B1, SFXN3, FAS, NF2, ATPAF1, GLUL, RPS8, TBC1D3, SLC1A6, GPSM2, SNX7, CACNG7, TMEM164, OSBPL10, PF4, XKR6, KLHL4, CCND2, RNASE11, OR5L1, LAMA3, RAP1B,
NLGN4X, KLHL27, RPSA, MYH1, TOM1L2, DSC3, RAC2, ITGA3, HTR7, SPOCD1, PISD, HSD17B7, ALOX5AP, CFHR1, PHYH, CST3, SPTAN1, LCE3D, TWSG1, DEFB112, WDR81, CPNE4, DNAJC13, ARL2BP, ITCH,
KIR2DL4, CD209, LILRA1, KLHL30, SHE, SERPINB12, FAM78B, NRCAM, SEPTIN11, LRRC30, PTCHD3, TBC1D2B, EIF3CL, BIN3, CCNG1, VCY, OR10G7, DIPK1A, CAMK2A, MAP4, LPIN1, CTXN3, BLCAP, TCEAL5, MBD1,
CCDC88B, CROT, PAM, TK2, NAP1L6P, NR3C2, S100A7P3, KRT33A, F3, NANOS2, GALNT2, IGLV3-1, DHRS7C, FBXW10, UGP2, MRPL52, S100A5, DLC1, ODAD1, NANOGP1, PRKCD, NEDD4L, CACNA2D3, ALDH1A2, NEK11,
CLLU1-AS1, ADAMTS6, ADAMTS14, CRIPTO, CDC26, FEZF1, TMEM132C, TBC1D3B, TRIM72, DNAJB14, TSPYL2, CDC42SE2, TRIM29, FOS, GLIS1, HOXA1, OR10P1, MT1E, CYP2A6, PGAM1, SYPL2, SLC39A13, CEACAM16, SLC47A2, GOT1L1,
DLG5, OR2T27, EPS8, NPW, FOXD4, SERPINB5, SLC8A2, NKAPL, PLPP1, SLC16A3, IFT57, SFTPD, OR10H5, DNAJB4, ZNF488, DUSP7, EMP1, ZXDA, F2R, INPP1, OR2A5, RFPL2, TNN, LDHA, SOHLH1,
AK1, BTG4, PTGES, LCE2C, RGS20, MT3, LILRB5, MAPK8IP3, MED21, NKX1-1, LGALS7, PAK6, PKD2, LRRC24, RAPGEFL1, SULT1C3, SPANXN3, PDCD6IP, KCNN4, CDY1, LRP1, ISX, CBLN3, OSBP2, CLEC4GP1,
MRPL44, PRAMEF12, HRK, SNPH, ADAMTS12, GATD1, OR5T2, FCRL2, POU3F1, DKK1, SIRT2, FSTL3, DERA, MGST2, EIF2S3, EBPL, IFNA16, GRAP, ZNF436, DUSP11, NRXN1, KCTD19, RARG, PRSS12, COL19A1,
TMEM61, SERPINC1, PGM1, FRRS1, IGLC2, HRAS, MAP7D1, MXRA7, RAMP3, GLS, TPSD1, HSD17B7P2, OR2AP1, NUDT6, SH3GL1, ADK, PIGV, RPL41, SERF1A, ZCCHC17, COL9A1, IGFBP2, RRAGC, CDRT15, GPR142,
PYGL, ABHD4, RBMY1A1, SMR3A, PLD5, KRTAP5-3, TMEM107, LRRFIP1, SNX12, ADM, DMRTA2, SESN3, TGFBR2, OR3A3, CYP4A22, NR1H3, LACTB, CALM1, SCD5, RBCK1, PNPLA4, KCNB1, FTH1, SIGLEC9, SLC9A9,
EPS8L2, GLIS2, AKR1C8, TXNRD3, TUT7, EMX1, CD164L2, DCAKD, RPL13, MDS2, POU6F1, DDIT4, MATN4, TMEM102, CLTB, MRPL1, MTHFD2L, PIN4, HSD17B4, CCNDBP1, AHSA2P, LSS, PER1, KRT6B, ALDH3A2,
TSGA10IP, IGFL3, CPS1, TBC1D3C, ADRA1D, CYB5D2, CBR4, ZC3H12C, RRAGA, KLHL33, LAIR2, DLGAP3, WDR64, BTLA, STIM2, COPS8, PRX, ADRB2, KLC3, KLHL13, FBXO47, AGRN, OR6C74, CYP51A1, LHFPL4,
TMEM132B, FGFBP1, LILRA5, DGKK, RGR, TPRXL, DOCK5, KRTAP6-3, CLEC16A, C9, RCBTB1, CA5A, MOXD1, IGFBP1, CYS1, CAVIN1, FKBP1A, SERPINB13, FAM27E5, DMRTC1, KRTAP5-1, TNFAIP8, SESN2, CSNK1A1L, RILP,
CDH10, DYNC1I2, OR2T34, CCL3L1, ZDHHC8, FOXD4L1, NAPSA, LRRC7, REL, APOA1, TMEM139, CHRNB4, SEPTIN8, BMP1, YLPM1, DAZ2, ATP12A, IGBP1, HPS1, PTPRCAP, ACTB, ABCA10, AGTRAP, BAZ2B, OR10G6,
SLC25A46, RPL14, EIF3F, MT1DP, MRPS27, RPL22, CYP2F1, ANKRD2, SP100, SH3PXD2A, BTBD10, TMOD3, DOK3, FAM131C, IGLV1-50, SRPK2, MDH1B, PLXNA2, TMEM131, ARL10, GCNT1, IVL, ERICH1, SNAI2, RGS2,
SNCG, PRAMEF11, CNN2, EEF2, FKBP5, PAGE3, SHBG, AP3B2, PPARGC1B, ZDBF2, CMKLR2, THBS1, IGLV3-25, ARHGAP10, SLC8A1, GTPBP6, ZRSR2P1, GRIN3A, TCF4, SRGAP3, OR4K15, STBD1, IMPDH1, DENND2C, MYH16,
PLCXD2, FER1L6, CPA4, SCARF1, HGF, GRN, CHMP2B, REEP4, ZNF648, FAIM, COL9A2, CHRNB1, HMX2, XYLT1, HPGD, MAP2, EVI5L, FBXW10B, COMMD6, LEFTY1, GABRA5, SORBS3, PSMF1, KRTAP10-9, PRKAG2,
SUSD5, WDR38, GPR173, CCDC25, ZBTB12, WSCD2, ITGA6, COL28A1, XDH, SMG6, SAMD4A, ERCC6, LCE1D, REG3A, STK4, KRTAP4-7, FIGN, PLCB3, FSIP2, KCNK7, DEFB106A, NXN, OR11H1, VPS13C, SFN,
KRT2, MUC2, SDC4P, NOTUM, TRIM22, OR7E91P, ATP8B4, TGIF2LY, ANGPTL4, LY6G6D, VN1R4, ZNF658B, DRC2, SMARCA1, ABCG2, KRT73, FASLG, PTGFR, PROM2, STON2, DRGX, RPL18A, TMEM40, LPA, PLCD3,
NPHP1, SERTAD1, OR4M1, GATAD1, KLRC1, IL17B, PLCXD3, RPS17, RAB41, RNF180, PRDM5, BAIAP2, GSTK1, ABHD14A, DUOXA1, TBC1D25, PIGF, TTC8, FABP1, COQ2, CLCNKB, HMGA2, LGALS1, KRT33B, WDR86,
CABP5, PRKCZ, MCTP2, CDY2A, ANKAR, TTC21A, KRTAP4-12, ARSH, RALBP1, BNC1, STARD4, PFKM, ALDH7A1, SYN1, HTRA1, COPZ2, SPRR2B, LOH12CR2, OR4D2, ACSL6, PARP4, OR10Z1, SLC7A14, SPDYC, TGM4,
EDEM2, RPS28, FEV, THOC3, CYP2G1P, COL22A1, SLC5A9, CLTCL1, AMH, MEGF8, HSD17B12, DNAH2, ELF1, COL2A1, WNT1, BRMS1L, RPRML, RSPH1, MCF2L2, S100A6, ICA1L, OR5E1P, FARP2, IL1RAPL2, MAST4,
OR8J3, CIBAR1, FAM43B, SNN, RASD2, ZRSR2, CDC42EP3, PRTN3, ABLIM1, MYOT, SFRP2, FAM25A, POU3F4, LRPAP1, EXTL3, UNC5C, PPP3CA, SIRPA, NHEJ1, OAT, ADAM9, LRIT2, RRAS2, YAP1, SETBP1,
IGLV3-16, MS4A3, TP63, SLC3A2, SLC16A4, PTPRE, CYP2A13, GALE, PLA2G5, ZNF395, DNAJC18, GCK, HEG1, BICC1, PLG, RPS6KA4, MTFMT, UXS1, FMO1, SVEP1, NMNAT1, IQCJ, MSRA, GHDC, MBD3L2,
SULT1B1, CA11, EFNA5, MMP2, GSTM2, KRTAP9-9, LARS2, MGMT, KDR, CTRB1, ZNF705A, IQSEC2, PPFIA4, CRIM1, OR2L2, TFCP2L1, CETN3, FAM90A1, PLXNB1, COL23A1, ATP2B4, EI24, MAPK11, SUCLG2, OR6B1,
DND1, TNFRSF14, SRPX, GSTT2, ARHGAP21, LAMB1, HACD4, KRT3, TLR4, IL1A, CDH18, RUNX1, LHFPL6, MTX3, TBXT, MOBP, EPAS1, COL4A2, OR2T4, CDC42, CAPN1, IRF6, BFAR, CRMP1, RPL36,
ACSL3, RPS19, CSHL1, SCPEP1, ZNF343, MYO1B, APOE, GOLGA8G, RHBDL1, KLF12, PRY, LAMA5, DTX2, LHFPL2, RYK, AKAP13, CAMLG, PYCARD, MR1, ADAD2, TNNT2, DNM1L, POU2F2, CPT2, AVPI1,
ANKRD55, OR5C1, CABP1, SCEL, INSC, CSTB, BASP1, MYO16, SAMD8, DDIT3, MYO1G, EGFR, SRGAP2, HYDIN, OR2T8, SPRED3, FCER1A, PKP1, CHRDL2, ANKRD20A2P, HAS3, THPO, MAMDC2, SLC12A6, UPK1B,
COTL1, TRIM48, RYR3, LAMC2, MS4A13, MTSS1, RPL35A, PTPRB, IGLV9-49, OR6P1, ARMC7, FCHO2, MT1M, RSPO4, RETREG1, BBS2, PRR18, NUDT11, ATP5PO, GNAI2, OR4A16, MYO7B, LY6H, MPZL2, EGFLAM
